Connective_tissue (part 1 of 4)
Homo sapiens, Enrichr library Jensen TISSUES

Set type: genes or proteins expressed in a tissue or cell type
Resource: http://tissues.jensenlab.org/

Genes (9884):
61E3, A-575C2, A2A3Q1, A2BGT6, A2M, A4D104, A4GALT, A6NFM0, A8MUH5, A8MZ04, AACS, AADAT, AAGAB, AAK1, AAMDC, AAMP, AARD, AARS1, AARS2, AASDH, AASDHPPT, AATF, ABAT, ABCA1, ABCA10,
ABCA12, ABCA3, ABCA5, ABCA7, ABCA8, ABCA9, ABCB1, ABCB10, ABCB4, ABCB7, ABCB8, ABCB9, ABCC1, ABCC10, ABCC11, ABCC2, ABCC3, ABCC4, ABCC8, ABCC9, ABCD2, ABCD3, ABCD4, ABCE1, ABCF2,
ABCF3, ABCG2, ABCG4, ABCG5, ABCG8, ABHD1, ABHD10, ABHD11, ABHD13, ABHD14B, ABHD15, ABHD2, ABHD5, ABHD6, ABI1, ABI3, ABI3BP, ABITRAM, ABL1, ABL2, ABLIM1, ABLIM3, ABRA, ABRAXAS2, ABTB1,
ABTB2, AC002321, ACAA1, ACAA2, ACACA, ACACB, ACAD8, ACAD9, ACADL, ACADM, ACADS, ACAP1, ACAP2, ACAT1, ACAT2, ACBD3, ACBD5, ACBD6, ACCS, ACD, ACER1, ACHE, ACIN1, ACKR2, ACLY,
ACO1, ACO2, ACOD1, ACOT1, ACOT11, ACOT12, ACOT2, ACOT6, ACOT7, ACOT8, ACOT9, ACOX1, ACOX3, ACOXL, ACP7, ACSBG1, ACSBG2, ACSF3, ACSL1, ACSL3, ACSL4, ACSL5, ACSM4, ACSM5, ACSS1,
ACSS3, ACTA1, ACTA2, ACTB, ACTBL2, ACTC1, ACTG1, ACTG2, ACTL6A, ACTL8, ACTL9, ACTN1, ACTN2, ACTN4, ACTR1A, ACTR2, ACTR3, ACTR3B, ACTR5, ACTR6, ACVR1, ACVR1C, ACVR2A, ACVR2B, ACY3,
ACYP1, ACYP2, ADA, ADAD1, ADAM12, ADAM15, ADAM17, ADAM23, ADAM29, ADAM32, ADAM8, ADAM9, ADAMDEC1, ADAMTS10, ADAMTS12, ADAMTS13, ADAMTS14, ADAMTS15, ADAMTS18, ADAMTS2, ADAMTS20, ADAMTS3, ADAMTS4, ADAMTS5, ADAMTS6,
ADAMTS9, ADAMTSL2, ADAMTSL3, ADAMTSL4, ADAMTSL5, ADAR, ADARB1, ADARB2, ADAT1, ADAT2, ADCK2, ADCK5, ADCY1, ADCY10, ADCY2, ADCY3, ADCY4, ADCY5, ADCY6, ADCY8, ADCY9, ADCYAP1R1, ADD1, ADD2, ADD3,
ADGRA2, ADGRB1, ADGRD1, ADGRD2, ADGRE1, ADGRE5, ADGRF1, ADGRF2P, ADGRF3, ADGRF4, ADGRG1, ADGRG3, ADGRG4, ADGRG5, ADGRG7, ADGRL3, ADH1A, ADH5, ADI1, ADIG, ADIPOQ, ADIRF, ADK, ADM2, ADO,
ADORA3, ADPGK, ADPRH, ADPRHL1, ADPRS, ADRA1A, ADRM1, ADSL, ADSS2, AEBP1, AEN, AFAP1, AFAP1L1, AFAP1L2, AFDN, AFF3, AFF4, AFG1L, AFG2A, AFG3L2, AFP, AGA, AGAP1, AGAP3, AGBL1,
AGBL2, AGBL3, AGBL5, AGFG1, AGK, AGL, AGMO, AGO2, AGPAT2, AGPAT5, AGRN, AGRP, AGT, AGTPBP1, AGTR1, AHCTF1, AHCY, AHDC1, AHNAK, AHNAK2, AHR, AHSA1, AHSA2P, AHSG, AHSP,
AIDA, AIF1L, AIM2, AIMP1, AIMP2, AIP, AIRIM, AJAP1, AJM1, AJUBA, AK096379, AK1, AK2, AK4, AK5, AK8, AK9, AKAIN1, AKAP1, AKAP10, AKAP11, AKAP12, AKAP13, AKAP17A, AKAP19,
AKAP3, AKAP6, AKAP7, AKAP8, AKAP8L, AKAP9, AKNAD1, AKR1A1, AKR1B1, AKR1C1, AKR1C2, AKR1C3, AKR1C8, AKR7A2, AKT1, AKT1S1, AKT2, AKT3, AKTIP, AL137798, AL583828, AL592170, ALAD, ALAS1, ALAS2,
ALB, ALCAM, ALDH18A1, ALDH1A1, ALDH1A2, ALDH1A3, ALDH1B1, ALDH1L1, ALDH1L2, ALDH3A2, ALDH3B2, ALDH4A1, ALDH5A1, ALDH6A1, ALDH8A1, ALDH9A1, ALDOA, ALG1, ALG12, ALG1L1P, ALG5, ALG9, ALK, ALKAL1, ALKBH1,
ALKBH2, ALKBH3, ALKBH4, ALKBH5, ALKBH7, ALKBH8, ALLC, ALOX12, ALOX15, ALOX5, ALOXE3, ALPK1, ALPK2, ALPK3, ALPL, ALS2CL, ALYREF, AMACR, AMBRA1, AMD1, AMDHD1, AMER2, AMER3, AMFR, AMH,
AMIGO3, AMN1, AMOTL1, AMPD1, AMPH, AMT, AMTN, AMY1A, AMZ1, AMZ2, ANAPC1, ANAPC11, ANAPC13, ANAPC15, ANAPC16, ANAPC4, ANAPC5, ANAPC7, ANGEL2, ANGPT1, ANGPT2, ANGPT4, ANGPTL1, ANGPTL2, ANGPTL3,
ANGPTL4, ANGPTL5, ANGPTL6, ANK2, ANK3, ANKAR, ANKEF1, ANKFN1, ANKIB1, ANKK1, ANKMY1, ANKMY2, ANKRD10, ANKRD11, ANKRD12, ANKRD13A, ANKRD13B, ANKRD13C-DT, ANKRD17, ANKRD18A, ANKRD18B, ANKRD20A2P, ANKRD20A4P, ANKRD23, ANKRD24,
ANKRD26, ANKRD27, ANKRD30A, ANKRD31, ANKRD33, ANKRD33B, ANKRD34A, ANKRD35, ANKRD37, ANKRD39, ANKRD40, ANKRD49, ANKRD50, ANKRD53, ANKRD6, ANKRD61, ANKRD7, ANKS1A, ANKS1B, ANKS3, ANKS4B, ANKS6, ANKUB1, ANKZF1, ANLN,
ANO2, ANO3, ANO5, ANO6, ANO8, ANP32A, ANPEP, ANTKMT, ANXA1, ANXA10, ANXA11, ANXA13, ANXA2, ANXA2R, ANXA3, ANXA4, ANXA5, ANXA6, ANXA7, AOAH, AOC1, AOC3, AOX1, AP1AR, AP1G1,
AP1G2, AP1M1, AP2A1, AP2A2, AP2M1, AP3B1, AP3B2, AP4B1, AP4E1, AP4S1, AP5M1, AP5S1, AP5Z1, APAF1, APBA1, APBA2, APBA3, APBB1, APBB1IP, APBB2, APC, APCDD1, APCS, APEH, APEX1,
APH1A, API5, APIP, APLF, APLNR, APLP2, APMAP, APOA1, APOA4, APOBEC2, APOBEC3A, APOBEC3C, APOBEC3D, APOBEC3H, APOBEC4, APOBR, APOC1, APOE, APOH, APOL2, APOL5, APOL6, APOO, APPL2, APRT,
APTX, AQP1, AQP11, ARAP1, ARAP2, ARAP3, ARB2A, ARC, ARCN1, AREG, ARF1, ARFGAP1, ARFGAP2, ARFGEF1, ARFGEF2, ARFGEF3, ARFIP1, ARFIP2, ARFRP1, ARG1, ARGLU1, ARHGAP1, ARHGAP10, ARHGAP11A, ARHGAP12,
ARHGAP15, ARHGAP17, ARHGAP18, ARHGAP19, ARHGAP20, ARHGAP21, ARHGAP22, ARHGAP23, ARHGAP24, ARHGAP25, ARHGAP26, ARHGAP28, ARHGAP29, ARHGAP30, ARHGAP32, ARHGAP33, ARHGAP35, ARHGAP39, ARHGAP4, ARHGAP40, ARHGAP42, ARHGAP6, ARHGAP9, ARHGDIA, ARHGDIB,
ARHGDIG, ARHGEF10, ARHGEF10L, ARHGEF11, ARHGEF12, ARHGEF15, ARHGEF17, ARHGEF18, ARHGEF26, ARHGEF28, ARHGEF3, ARHGEF35, ARHGEF38, ARHGEF39, ARHGEF40, ARHGEF5, ARHGEF7, ARID1A, ARID1B, ARID3A, ARID5A, ARIH1, ARK2C, ARL10, ARL11,
ARL13A, ARL13B, ARL14, ARL14EP, ARL15, ARL2, ARL2BP, ARL3, ARL4C, ARL5A, ARL5B, ARL6, ARL6IP4, ARL6IP5, ARL6IP6, ARL8A, ARL8B, ARLN, ARMC1, ARMC10, ARMC2, ARMC5, ARMC6, ARMC7, ARMC8,
ARMCX1, ARMCX3, ARMCX4, ARMCX5, ARMCX6, ARMH3, ARNT, ARPC2, ARPIN, ARRB1, ARRDC1-AS1, ARRDC4, ARSA, ARSB, ARSD, ARSF, ARSG, ARSH, ARSJ, ARSK, ART1, ART5, AS3MT, ASAP1, ASAP2,
ASB10, ASB13, ASB15, ASB5, ASB6, ASB7, ASB8, ASB9, ASCC1, ASCC2, ASCC3, ASCL3, ASCL4, ASGR1, ASH2L, ASIC2, ASIC4, ASMTL, ASNSD1, ASPA, ASPDH, ASPH, ASPM, ASPN, ASPRV1,
ASPSCR1, ASS1, ASTE1, ASTL, ASTN2, ASXL3, ATAD1, ATAD2, ATAD2B, ATAD3A, ATAD3B, ATCAY, ATE1, ATF1, ATF2, ATF3, ATF4, ATF5, ATF6, ATF7, ATF7IP, ATF7IP2, ATG10, ATG101, ATG12,
ATG14, ATG16L2, ATG2B, ATG3, ATG4A, ATG4B, ATG4C, ATG5, ATG7, ATG9A, ATIC, ATL1, ATM, ATOH7, ATOSA, ATOSB, ATP10A, ATP11AUN, ATP11B, ATP13A1, ATP13A2, ATP13A3, ATP13A5, ATP1A2, ATP1A3,
ATP1A4, ATP1B1, ATP1B3, ATP1B4, ATP23, ATP2A3, ATP2B1, ATP2B2, ATP2B4, ATP2C1, ATP2C2, ATP4B, ATP5F1A, ATP5F1B, ATP5IF1, ATP5ME, ATP5MG, ATP5MJ, ATP5PD, ATP5PF, ATP5PO, ATP6AP1, ATP6AP1L, ATP6AP2, ATP6V0A2,
ATP6V0D1, ATP6V1A, ATP6V1B1, ATP6V1C1, ATP6V1C2, ATP6V1E1, ATP6V1F, ATP6V1G1, ATP6V1H, ATP7A, ATP8A1, ATP8B1, ATP8B2, ATP8B3, ATP8B4, ATP9A, ATP9B, ATPAF1, ATR, ATRIP, ATRNL1, ATRX, ATXN1, ATXN10, ATXN2,
ATXN2L, ATXN3, ATXN3L, ATXN7, ATXN7L1, ATXN7L2, AUH, AUNIP, AUP1, AURKAIP1, AURKC, AUTS2, AVEN, AVL9, AVPI1, AVPR1B, AVPR2, AXDND1, AXIN1, AXIN2, AXL, AZI2, AZIN1, AZIN2, B2M,
B3GALNT2, B3GALT1, B3GALT5, B3GAT1, B3GLCT, B3GNT7, B3GNT8, B4DH84, B4DNW2, B4DUG6, B4GALNT2, B4GALNT3, B4GALNT4, B4GALT6, B4GALT7, B5MC12, B7WPI5, B8ZZY5, B9D1, B9D2, BAALC, BACE2, BACH1, BACH2, BAD,
BAG1, BAG3, BAG4, BAG5, BAG6, BAHCC1, BAIAP2, BAIAP2L1, BAIAP2L2, BAIAP3, BAMBI, BANF1, BANF2, BANK1, BAP1, BARHL1, BARHL2, BASP1, BATF2, BAX, BAZ1A, BAZ1B, BAZ2A, BBC3, BBLN,
BBOF1, BBOX1, BBS5, BBS9, BBX, BCAN, BCAP29, BCAP31, BCAR1, BCAR3, BCAS1, BCAS4, BCAT2, BCDIN3D, BCKDHA, BCKDHB, BCKDK, BCL10, BCL11A, BCL2L11, BCL2L13, BCL2L14, BCL2L15, BCL2L2, BCL6,
BCL7C, BCL9, BCLAF1, BCLAF3, BCO1, BCO2, BCORL1, BCR, BCS1L, BDH2, BDKRB1, BDNF, BEAN1, BECN1, BEGAIN, BEND3, BEND4, BEND5, BEND6, BET1, BET1L, BEX1, BEX2, BEX3, BEX4,
BFAR, BFSP1, BHLHA9, BHLHE23, BHLHE40, BHMT, BICC1, BICD1, BICD2, BICDL2, BICRA, BICRAL, BIN1, BIRC2, BIRC5, BIRC7, BKGD, BLACE, BLK, BLM, BLNK, BLOC1S1, BLOC1S4, BLOC1S6, BLTP3A,
BLTP3B, BLVRA, BLVRB, BLZF1, BMAL1, BMERB1, BMF, BMI1, BMP1, BMP2K, BMP3, BMP6, BMPER, BMPR1A, BMPR1B, BMPR2, BMX, BNC2, BNIP1, BNIP2, BNIP3, BNIP3L, BNIP5, BNIPL, BOC,
BOD1, BOD1L1, BOLA1, BOLA2, BOLA3, BORA, BORCS5, BORCS6, BORCS7, BPGM, BPIFB6, BPIFC, BPNT1, BPNT2, BRAF, BRAP, BRAT1, BRCA1, BRCA2, BRD3, BRD4, BRD7, BRD9, BRDT, BRF2,
BRINP3, BRIP1, BRIX1, BRME1, BRMS1, BROX, BRPF1, BRPF3, BRWD1, BRWD3, BSDC1, BSN, BSPH1, BSPRY, BST2, BSX, BTAF1, BTBD1, BTBD10, BTBD3, BTBD6, BTBD7, BTBD8, BTBD9, BTF3,
BTF3L4, BTN1A1, BTN2A1, BTN3A1, BTN3A2, BTN3A3, BTNL8, BTNL9, BTRC, BUB1, BUB1B, BUB3, BUD13, BUD23, BUD31, BYSL, BZW1, C10orf120, C10orf62, C10orf71, C10orf88, C11orf24, C11ORF48, C11orf65, C11orf86,
C11orf96, C12orf42, C12orf43, C12orf57, C14orf119, C14orf93, C15orf32, C15orf62, C16orf46, C16orf78, C16orf86, C16orf89, C16orf96, C17orf58, C17orf75, C18orf32, C18orf54, C18orf63, C19orf12, C19orf18, C19orf38, C19orf44, C19orf53, C1D, C1GALT1,
C1GALT1C1, C1orf105, C1orf116, C1orf141, C1orf162, C1orf174, C1orf185, C1orf198, C1orf21, C1orf216, C1orf35, C1orf50, C1orf52, C1orf54, C1orf74, C1orf94, C1QA, C1QBP, C1QC, C1QTNF1, C1QTNF12, C1QTNF7, C1R, C1RL, C1S,
C20orf202, C21orf58, C21orf91, C22orf15, C22orf23, C22orf42, C2CD2, C2CD3, C2CD5, C2orf42, C2orf66, C2orf80, C3, C3AR1, C3orf38, C3orf49, C3orf62, C3orf70, C4BPA, C4BPB, C5, C5AR1, C5AR2, C5orf15, C5orf22,
C5orf58, C6, C6orf118, C6orf132, C6orf136, C6orf163, C6orf52, C6orf58, C6orf62, C6orf89, C7, C7orf25, C7orf57, C8G, C8orf33, C8orf34, C8orf48, C8orf58, C8orf76, C8orf82, C9, C9J9V8, C9JYP6, C9orf163, C9orf43,
C9orf57, C9orf72, C9orf78, CA13, CA3, CA4, CA5B, CA7, CAAP1, CAB39, CAB39L, CABCOCO1, CABIN1, CABP1, CABP5, CABP7, CACFD1, CACHD1, CACNA1B, CACNA1C, CACNA1E, CACNA1G, CACNA1H, CACNA2D1, CACNA2D4,
CACNB1, CACNB2, CACNB4, CACNG1, CACNG3, CACTIN, CACYBP, CAD, CADM1, CADM2, CADM3, CADPS, CAGE1, CALB2, CALCOCO1, CALCOCO2, CALCR, CALCRL, CALD1, CALHM1, CALHM2, CALHM3, CALHM4, CALHM6, CALM1,
CALML3, CALML5, CALML6, CALN1, CALR, CALU, CALY, CAMK1, CAMK1D, CAMK4, CAMKK1, CAMSAP1, CAMSAP2, CAMSAP3, CAMTA1, CAND1, CANT1, CANX, CAP1, CAPN10, CAPN12, CAPN13, CAPN14, CAPN15, CAPN2,
CAPN3, CAPN5, CAPN6, CAPN8, CAPN9, CAPNS1, CAPRIN1, CAPS2, CAPZA1, CAPZB, CARD10, CARD14, CARD19, CARD6, CARD8, CARF, CARHSP1, CARM1, CARMIL1, CARMIL2, CARMIL3, CARNMT1, CARNS1, CARTPT, CASC3,
CASK, CASKIN1, CASP1, CASP10, CASP2, CASP3, CASP4, CASP5, CASP8, CASP9, CASQ1, CASS4, CAST, CASZ1, CATIP, CATSPER2, CATSPERB, CATSPERG, CATSPERQ, CATSPERT, CATSPERZ, CAV1, CAV2, CAVIN1, CAVIN2,
CAVIN3, CBFB, CBL, CBLB, CBLIF, CBLL1, CBR1, CBR3, CBR4, CBX1, CBX2, CBX3, CBX5, CBX6, CBX7, CBX8, CC2D1A, CCAR1, CCAR2, CCBE1, CCDC102A, CCDC102B, CCDC106, CCDC110, CCDC112,
CCDC12, CCDC121, CCDC122, CCDC124, CCDC125, CCDC134, CCDC138, CCDC14, CCDC140, CCDC141, CCDC144A, CCDC146, CCDC148, CCDC15, CCDC150, CCDC152, CCDC154, CCDC157, CCDC159, CCDC160, CCDC167, CCDC170, CCDC171, CCDC172, CCDC174,
CCDC175, CCDC178, CCDC182, CCDC184, CCDC186, CCDC190, CCDC198, CCDC25, CCDC27, CCDC28A, CCDC28B, CCDC32, CCDC34, CCDC38, CCDC40, CCDC42, CCDC43, CCDC50, CCDC51, CCDC57, CCDC59, CCDC6, CCDC61, CCDC63, CCDC68,
CCDC69, CCDC7, CCDC70, CCDC71, CCDC73, CCDC77, CCDC78, CCDC8, CCDC81, CCDC82, CCDC83, CCDC85C, CCDC88A, CCDC88B, CCDC88C, CCDC89, CCDC9, CCDC90B, CCDC91, CCDC97, CCDC9B, CCIN, CCK, CCKAR, CCKBR,
CCL14, CCL2, CCL23, CCL4, CCM2, CCM2L, CCN1, CCN2, CCN4, CCN5, CCNB2, CCNB3, CCNC, CCNDBP1, CCNE1, CCNE2, CCNG1, CCNG2, CCNI, CCNJL, CCNP, CCNT1, CCNT2, CCNY, CCNYL1,
CCP110, CCR3, CCR4, CCR6, CCR7, CCR9, CCS, CCSER1, CCSER2, CCT2, CCT3, CCT5, CCT6A, CCT6B, CCT7, CCT8, CCT8L2, CCZ1B, CD109, CD151, CD164, CD180, CD1A, CD1B, CD209,
CD244, CD276, CD2AP, CD300A, CD300LD, CD300LD-AS1, CD300LG, CD33, CD34, CD36, CD3E, CD4, CD44, CD46, CD47, CD55, CD59, CD6, CD68, CD79B, CD81, CD82, CD83, CD8B, CD9,
CD93, CD99, CD99L2, CDAN1, CDC123, CDC14A, CDC14B, CDC16, CDC23, CDC25A, CDC25B, CDC25C, CDC27, CDC34, CDC37, CDC42, CDC42EP1, CDC42EP2, CDC42EP3, CDC42EP4, CDC42SE1, CDC42SE2, CDC45, CDC50A, CDC5L,
CDC6, CDC7, CDC73, CDCA2, CDCA3, CDCA5, CDCA7, CDCA7L, CDCA8, CDCP1, CDH1, CDH12, CDH20, CDH23, CDH4, CDH5, CDH6, CDH8, CDH9, CDHR1, CDHR5, CDIP1, CDK11A, CDK12, CDK14,
CDK15, CDK16, CDK18, CDK19, CDK2AP1, CDK4, CDK5, CDK5RAP2, CDK5RAP3, CDK6, CDK7, CDK9, CDKAL1, CDKL1, CDKL2, CDKL4, CDKL5, CDKN1A, CDKN1B, CDKN1C, CDKN2AIP, CDKN2B, CDKN2C, CDKN2D, CDKN3,
CDON, CDPF1, CDR2, CDR2L, CDRT4, CDS1, CDT1, CDYL, CDYL2, CEACAM16, CEACAM18, CEACAM21, CEACAM4, CEBPB, CECR2, CELF1, CELF2, CELF4, CELSR3, CEMIP, CEMIP2, CENATAC, CENPA, CENPB, CENPBD1P,
CENPE, CENPF, CENPI, CENPL, CENPM, CENPU, CENPV, CEP104, CEP126, CEP128, CEP15, CEP162, CEP164, CEP170, CEP170B, CEP192, CEP290, CEP295, CEP350, CEP44, CEP57, CEP57L1, CEP68, CEP70, CEP72,
CEP76, CEP83, CEP85, CEP85L, CEP89, CERCAM, CERKL, CERS2, CERS3, CERS5, CERT1, CES1, CES2, CES3, CES4A, CES5A, CETN1, CETN2, CETN3, CFAP107, CFAP119, CFAP141, CFAP157, CFAP161, CFAP221,
CFAP251, CFAP263, CFAP276, CFAP299, CFAP300, CFAP36, CFAP410, CFAP45, CFAP46, CFAP47, CFAP52, CFAP53, CFAP54, CFAP57, CFAP61, CFAP65, CFAP68, CFAP70, CFAP77, CFAP90, CFAP92, CFAP96, CFAP97, CFB, CFDP1,
CFH, CFL1, CFL2, CFLAR, CFTR, CGAS, CGGBP1, CGN, CGREF1, CGRRF1, CHAC1, CHADL, CHAF1B, CHAMP1, CHCHD2, CHCHD3, CHCHD4, CHD1, CHD1L, CHD2, CHD3, CHD4, CHD5, CHD9, CHERP,
CHGA, CHGB, CHI3L2, CHIC1, CHIC2, CHID1, CHIT1, CHL1, CHLSN, CHML, CHMP1A, CHMP2A, CHMP4B, CHMP4C, CHMP6, CHMP7, CHN2, CHODL, CHORDC1, CHP1, CHP2, CHPF, CHPF2, CHPT1, CHRD,
CHRDL1, CHRM2, CHRM3, CHRM4, CHRNA1, CHRNA4, CHRNA7, CHRNB1, CHRNB3, CHST10, CHST11, CHST12, CHST15, CHST2, CHST7, CHST8, CHST9, CHTOP, CHUK, CHURC1-FNTB, CIAO1, CIAO2A, CIAO2B, CIB3, CIB4,
CIBAR1, CIC, CIDEC, CILP, CILP2, CIMAP1A, CIMAP2, CIMIP2A, CIMIP2B, CIMIP6, CIP2A, CIROZ, CISD1, CISD2, CISD3, CISH, CIT, CITED2, CITED4, CKAP2L, CKAP4, CKAP5, CKMT1B, CKS2, CLASRP,
CLCA4, CLCC1, CLCF1, CLCN2, CLCN3, CLCN4, CLCN6, CLCN7, CLDN1, CLDN11, CLDN12, CLDN18, CLDND1, CLEC11A, CLEC16A, CLEC2B, CLEC2L, CLEC3B, CLEC4C, CLEC4E, CLEC4F, CLEC4M, CLEC7A, CLGN, CLHC1,
CLIC3, CLIC4, CLIC6, CLINT1, CLIP1, CLIP2, CLIP3, CLK3, CLK4, CLMN, CLN5, CLNK, CLNS1A, CLOCK, CLP1, CLPB, CLPS, CLPX, CLRN2, CLRN3, CLSTN2, CLTB, CLTC, CLU, CLUL1,
CLVS1, CLXN, CLYBL, CMAS, CMC4, CMKLR2, CMPK1, CMPK2, CMTM2, CMTM5, CMTM6, CMTM8, CMTR1, CMTR2, CMYA5, CNBD1, CNBD2, CNDP1, CNDP2, CNIH1, CNKSR1, CNKSR2, CNMD, CNN3, CNNM1,
CNNM3, CNNM4, CNOT1, CNOT10, CNOT12, CNOT3, CNOT4, CNOT8, CNOT9, CNP, CNPY1, CNPY2, CNPY3, CNPY4, CNR1, CNRIP1, CNST, CNTD1, CNTF, CNTFR, CNTLN, CNTN1, CNTN5, CNTNAP1, CNTRL,
CNTROB, COA1, COA3, COA4, COA6, COA7, COASY, COBL, COG1, COG3, COG4, COG5, COG6, COG7, COIL, COL11A1, COL12A1, COL14A1, COL15A1, COL16A1, COL18A1, COL19A1, COL1A1, COL1A2, COL20A1,
COL21A1, COL23A1, COL28A1, COL3A1, COL4A1, COL4A3, COL5A1, COL6A1, COL6A2, COL6A6, COL7A1, COL9A3, COLEC10, COLEC11, COLGALT1, COLGALT2, COMMD1, COMMD3, COMMD8, COMT, COPA, COPB1, COPB2, COPE, COPG1,
COPRS, COPS2, COPS3, COPS4, COPS5, COPS6, COPS7A, COPS7B, COPZ1, COQ3, COQ4, COQ5, COQ6, COQ8A, COQ8B, COQ9, CORO1B, CORO1C, CORO2A, CORO2B, CORO7-PAM16, COX10, COX11, COX14, COX18,
COX4I1, COX4I2, COX5B, COX6B1, COX6C, COX7C, COX8A, COX8C, CP, CPA1, CPA2, CPA4, CPAMD8, CPEB4, CPLANE1, CPLANE2, CPN2, CPNE2, CPNE3, CPNE4, CPNE5, CPNE6, CPNE7, CPNE8, CPNE9,
CPOX, CPPED1, CPSF2, CPSF3, CPSF4L, CPSF6, CPSF7, CPT1A, CPT1B, CPT1C, CPT2, CPXCR1, CRABP1, CRACD, CRACR2A, CRACR2B, CRADD, CRAT, CRB3, CRBN, CRCP, CREB1, CREB3L1, CREB3L2, CREB3L3,
CREB3L4, CREBBP, CREBL2, CRELD1, CRELD2, CRH, CRHBP, CRHR2, CRIP2, CRIP3, CRISPLD1, CRISPLD2, CRLF1, CRLF3, CRMP1, CROT, CRP, CRTAC1, CRTAP, CRTC1, CRTC2, CRTC3, CRX, CRY1, CRY2,
CRYAB, CRYBA2, CRYBG1, CRYBG2, CRYBG3, CRYGN, CRYGS, CRYZ, CRYZL1, CS, CSAD, CSDC2, CSDE1, CSF1R, CSF2RA, CSF2RB, CSF3, CSF3R, CSGALNACT2, CSK, CSKMT, CSMD2, CSMD3, CSNK1A1, CSNK1D,
CSNK1E, CSNK1G1, CSNK1G3, CSNK2A1, CSPG4, CSRNP2, CSRNP3, CST3, CST9, CSTA, CSTB, CSTF1, CSTF2, CSTF2T, CSTF3, CSTPP1, CT83, CTAGE1, CTAGE4, CTAGE8, CTBP1, CTBP2, CTBS, CTCF, CTDNEP1,
CTDP1, CTDSPL, CTDSPL2, CTF1, CTNNA1, CTNNA3, CTNNB1, CTNNBIP1, CTNNBL1, CTNND1, CTNND2, CTPS1, CTPS2, CTRL, CTSA, CTSB, CTSC, CTSD, CTSF, CTSH, CTSV, CTTN, CTTNBP2, CTTNBP2NL, CTU2,
CTXN1, CTXN2, CUEDC1, CUL1, CUL2, CUL3, CUL4B, CUL5, CUL7, CUL9, CUTC, CUX2, CWC22, CWC25, CWC27, CWF19L1, CWF19L2, CWH43, CX3CL1, CXADR, CXCL12, CXCL14, CXCL5, CXCR5, CXorf58,
CXXC1, CXXC5, CYB561, CYB5B, CYB5D1, CYB5D2, CYB5R1, CYB5R2, CYB5R3, CYB5R4, CYB5R5, CYBC1, CYBRD1, CYC1, CYCS, CYFIP2, CYGB, CYLC1, CYP1B1, CYP20A1, CYP24A1, CYP27A1, CYP2A13, CYP2A7, CYP2C8,
CYP2D6, CYP2E1, CYP2R1, CYP2U1, CYP39A1, CYP46A1, CYP4F11, CYP4F2, CYP4V2, CYP7B1, CYREN, CYRIA, CYRIB, CYSRT1, CYTH1, CYTH3, CYTIP, CYYR1, D6REZ9, DAAM1, DAAM2, DAB2, DACH1, DACH2, DACT1,
DACT2, DAD1, DALRD3, DAO, DAP3, DAPK1, DAPK3, DAPL1, DAPP1, DARS1, DARS2, DAW1, DAZAP1, DBI, DBN1, DBNDD2, DBNL, DBP, DBR1, DBT, DBX1, DCAF1, DCAF11, DCAF12L1, DCAF12L2,
DCAF13, DCAF16, DCAF4, DCAF7, DCAF8, DCAF8L1, DCBLD1, DCBLD2, DCDC1, DCDC2, DCDC2B, DCDC2C, DCHS1, DCHS2, DCLK1, DCLK3, DCLRE1A, DCN, DCP1B, DCP2, DCPH1, DCPS, DCST1, DCTD, DCTN1,
DCTN2, DCTN3, DCTN4, DCTN5, DCUN1D1, DCUN1D2, DCUN1D3, DCUN1D4, DCUN1D5, DCXR, DDA1, DDAH1, DDB1, DDB2, DDC, DDHD2, DDI2, DDIAS, DDIT4, DDIT4L, DDO, DDOST, DDRGK1, DDX1, DDX10,
DDX19A, DDX19B, DDX20, DDX23, DDX24, DDX25, DDX27, DDX28, DDX3X, DDX3Y, DDX4, DDX42, DDX46, DDX47, DDX49, DDX5, DDX52, DDX53, DDX55, DDX59, DDX6, DDX60, DDX60L, DEAF1, DECR1,
DEF6, DEF8, DEFB104B, DEFB107B, DEFB114, DEFB118, DEFB119, DEFB129, DEFB132, DEFB133, DEK, DELE1, DEMA1, DENND1B, DENND1C, DENND2A, DENND2C, DENND4B, DENND5B, DENND6B, DENR, DEPDC1, DEPDC1B, DEPDC4, DEPDC5,
DEPDC7, DEPP1, DEPTOR, DERA, DERL1, DERL3, DESI1, DEXI, DFFA, DGAT1, DGCR8, DGKA, DGKD, DGKH, DGKQ, DGLUCY, DGUOK, DHAS1, DHCR7, DHDDS, DHH, DHODH, DHPS, DHRS1, DHRS11,
DHRS12, DHRS3, DHRS7, DHRS7B, DHRS7C, DHRS9, DHX29, DHX30, DHX35, DHX36, DHX38, DHX57, DHX58, DHX8, DHX9, DIABLO, DIAPH1, DIAPH2, DIAPH3, DICER1, DIDO1, DIMT1, DIP2C, DIP2C-AS1, DIPK1A,
DIPK2A, DIPK2B, DIRAS1, DIRAS2, DIRAS3, DIS3, DIS3L, DIS3L2, DISP1, DKC1, DKFZP666M039, DKFZP779J2370, DKK1, DKK2, DKK3, DLEC1, DLEU1, DLG1, DLG2, DLG5, DLGAP1, DLGAP4, DLK1, DLST, DLX2,
DLX3, DLX4, DLX5, DLX6, DMAC1, DMAC2, DMAC2L, DMBX1, DMC1, DMD, DMP1, DMPK, DMRT2, DMRTA1, DMRTA2, DMRTB1, DMTF1, DMTN, DMXL1, DMXL2, DNA2, DNAAF1, DNAAF10, DNAAF2, DNAAF9,
DNAH1, DNAH10, DNAH14, DNAH6, DNAH7, DNAH8, DNAI2, DNAI3, DNAI7, DNAJA4, DNAJB1, DNAJB11, DNAJB14, DNAJB2, DNAJB4, DNAJB5, DNAJB9, DNAJC1, DNAJC10, DNAJC12, DNAJC13, DNAJC14, DNAJC15, DNAJC17, DNAJC18,
DNAJC19, DNAJC2, DNAJC24, DNAJC27, DNAJC28, DNAJC3, DNAJC4, DNAJC5, DNAJC7, DNAJC8, DNAJC9, DNASE1L3, DNHD1, DNM1, DNM1L, DNMBP, DNMT1, DNMT3A, DNMT3B, DNMT3L, DNPEP, DNPH1, DNTTIP1, DOCK1, DOCK2,
DOCK3, DOCK7, DOCK8-AS1, DOCK9, DOHH, DOK6, DOLPP1, DOP1A, DPCD, DPEP2, DPF2, DPH2, DPH3, DPH5, DPH6, DPH7, DPM1, DPM3, DPP10, DPP7, DPP8, DPP9, DPPA2, DPY19L3, DPYD,
DPYSL2, DPYSL3, DPYSL5, DQX1, DR1, DRAM1, DRAM2, DRAP1, DRAXIN, DRC11, DRC12, DRC2, DRC3, DRC4, DRC5, DRC7, DRC8, DRG1, DRG2, DRICH1, DSCAML1, DSCC1, DSCR8, DSE, DSG1,
DSG2, DSG3, DSN1, DSPP, DST, DSTN, DSTYK, DTHD1, DTNBP1, DTWD1, DTX3L, DTYMK, DUOXA1, DUS1L, DUS2, DUS3L, DUS4L, DUSP1, DUSP10, DUSP13B, DUSP14, DUSP15, DUSP16, DUSP18, DUSP22
